Organism: Mus musculus
Source: Mouse Genome Informatics, Mammalian Phenotype annotations of single-gene genotypes

Genes whose perturbation gives this phenotype (1):
- Tbx3 (T-box 3): Tbx3<tm1.1(cre)Vmc>/Tbx3<tm1.1(cre)Vmc> PMID:17473172

Further genes annotated to more specific terms (1):
- Shox2 (SHOX homeobox 2)

Phenotype: decreased sinoatrial node size
reduction in the average size of the sinoatrial node
Identifier: MP:0031541
Synonyms: reduced sinoatrial node size; small SA node; small SAN; small sinoatrial node
Parent terms: is a abnormal sinoatrial node morphology
Child terms with annotated genes: sinoatrial node hypoplasia (2)
